Curated Gene Ontology annotations of one organism
Evidence codes: ISS sequence or structural similarity

nitrite reductase activity (molecular function, GO:0098809)
- MB (Myoglobin): enables, ISS

oxygen carrier activity (molecular function, GO:0005344)
- MB: enables, ISS

peroxidase activity (molecular function, GO:0004601)
- MB: enables, ISS

mitochondrial inner membrane (cellular component, GO:0005743)
- COX8A (Cytochrome c oxidase subunit 8A, mitochondrial): located in, ISS
- COX4I1 (Cytochrome c oxidase subunit 4 isoform 1, mitochondrial): located in, ISS

sarcoplasm (cellular component, GO:0016528)
- MB: located in, ISS

removal of superoxide radicals (biological process, GO:0019430)
- MB: involved in, ISS

Organism: Hylobates agilis
